Organism: Homo sapiens
Source: GTRD 20.06 (part 4 of 6)
Method: at least one ChIP-seq meta-cluster of the factor in the promoter, -1000 to +100 bp from the transcription start site

Bound genes, continued:
GRN, GRPEL1, GRPEL2, GRSF1, GRTP1, GS1-204I12.4, GS1-24F4.2, GSAP, GSC, GSDMA, GSDMC, GSDMD, GSDME, GSE1, GSE1-AS1, GSG1, GSK3A, GSK3B, GSK3B-DT, GSKIP, GSN, GSPT1, GSR, GSS, GSTA4,
GSTCD, GSTK1, GSTO1, GSTO3P, GSTP1, GTF2A1, GTF2A1-AS1, GTF2A2, GTF2B, GTF2E1, GTF2E2, GTF2F2, GTF2H1, GTF2H2C, GTF2H3, GTF2H4, GTF2IP12, GTF2IRD1P1, GTF2IRD2B, GTF3A, GTF3C1, GTF3C2, GTF3C2-AS2, GTF3C3, GTF3C5,
GTF3C6, GTPBP1, GTPBP2, GTPBP3, GTPBP4, GTPBP6, GTSE1, GTSE1-DT, GTSF1L, GUCA2A, GUCD1, GUCY1B2, GUF1, GUK1, GULP1, GUSB, GUSBP1, GUSBP11, GUSBP2, GVQW3, GXYLT1, GXYLT2, GYG1, GYPC, GYS1,
GZF1, GZMB, H1-10, H1-2, H1-3, H1-4, H1-9P, H2AC11, H2AC15, H2AC16, H2AC17, H2AC20, H2AC21, H2AC25, H2AC4, H2AC7, H2AC8, H2AX, H2AZ1, H2AZ2, H2AZ2-DT, H2BC11, H2BC15, H2BC16P, H2BC17,
H2BC18, H2BC21, H2BC26, H2BC5, H2BC7, H2BC8, H2BC9, H2BL1P, H3-3A, H3-3B, H3C10, H3C12, H3C6, H3C7, H3C9P, H3P31, H4C1, H4C11, H4C12, H4C16, H4C2, H4C3, H4C4, H4C5, H4C8,
H6PD, HAAO, HABP2, HABP4, HACD3, HACD4, HACE1, HACL1, HACL2, HADH, HADHA, HADHB, HAGH, HAGLR, HAL, HAMP, HAND2, HAND2-AS1, HAPSTR1, HARBI1, HARS1, HARS2, HAS2, HASPIN, HAT1,
HAUS2, HAUS3, HAUS4, HAUS5, HAUS5-DT, HAUS6, HAUS7, HAUS8, HAVCR1, HAVCR2, HAX1, HBP1, HBS1L, HBZP1, HCCS, HCCS-DT, HCFC1, HCFC1R1, HCFC2, HCG11, HCG15, HCG18, HCG20, HCG25, HCG27,
HCG9, HCN3, HCP5, HDAC1, HDAC10, HDAC11, HDAC11-AS1, HDAC2, HDAC4, HDAC4-AS1, HDAC5, HDAC6, HDAC7, HDAC9, HDDC2, HDDC3, HDGF, HDGFL2, HDGFL3, HDHD2, HDHD3, HDHD5, HDIP1, HDLBP, HEATR1,
HEATR4, HEATR5A, HEATR5A-DT, HEBP1, HEBP2, HECA, HECTD3, HECTD4, HECW1, HECW2, HECW2-AS1, HEG1, HELB, HELLS, HELQ, HELZ, HEMK1, HEPH, HERC1, HERC3, HERC5, HERPUD1, HERPUD2, HERPUD2-AS1, HES1,
HES4, HES6, HEXA, HEXA-AS1, HEXB, HEXIM1, HEXIM2, HEXIM2-AS2, HEY1, HEY2, HEY2-AS1, HGD, HGFAC, HGH1, HGS, HGSNAT, HHAT, HHEX, HHIP, HHIP-AS1, HIBADH, HIBCH, HIC1, HID1, HIF1A,
HIF1A-AS3, HIF1AN, HIGD1A, HIGD1AP13, HIKESHI, HILPDA, HILPDA-AS1, HINFP, HINT1, HINT2, HINT3, HIP1, HIPK1, HIPK1-AS1, HIPK3, HIRA, HIRIP3, HISLA, HIST1H3B, HIST1H3C, HIST2H2AA3, HIVEP1, HIVEP2, HIVEP3, HJURP,
HJV, HK1, HK2, HK2-DT, HKDC1, HLA-A, HLA-C, HLA-DMA, HLA-DOB, HLA-DPB1, HLA-DPB2, HLA-DQB1, HLA-G, HLA-V, HLCS, HLF, HLTF, HLX, HM13, HM13-AS1, HM13-IT1, HMBOX1, HMBS, HMCES, HMCN1,
HMCN2, HMG20A, HMG20B, HMGA1, HMGA2, HMGB1, HMGB1P32, HMGB1P35, HMGB1P50, HMGB1P7, HMGB2, HMGB3P22, HMGCL, HMGCR, HMGCS1, HMGCS2, HMGN1, HMGN1P33, HMGN1P6, HMGN3, HMGN3-AS1, HMGN4, HMGN5, HMGXB3, HMGXB4,
HMMR, HMOX1, HMOX2, HNF1A, HNF1A-AS1, HNF4A, HNF4A-AS1, HNMT, HNRNPA0, HNRNPA1, HNRNPA2B1, HNRNPA3, HNRNPAB, HNRNPC, HNRNPD, HNRNPDL, HNRNPF, HNRNPH1, HNRNPH3, HNRNPK, HNRNPL, HNRNPLL, HNRNPMP1, HNRNPR, HNRNPU,
HNRNPUL1, HNRNPUL2, HNRNPUL2-BSCL2, HOATZ, HOGA1, HOMER1, HOMER2, HOMER3, HOMEZ, HOOK2, HOOK3, HOTAIRM1, HOXA1, HOXA10-AS, HOXA11, HOXA11-AS, HOXA13, HOXA4, HOXA5, HOXA6, HOXA7, HOXA9, HOXB9, HOXC10, HOXC11,
HOXC13, HOXC4, HOXD1, HOXD11, HOXD8, HOXD9, HP1BP3, HPCAL1, HPCAL4, HPD, HPF1, HPGD, HPN, HPS1, HPS3, HPS4, HPS5, HPS6, HR, HRAT17, HRCT1, HRH1, HROB, HS1BP3, HS1BP3-IT1,
HS2ST1, HS3ST3B1, HS6ST1, HS6ST2, HSBP1, HSCB, HSD11B1, HSD11B1L, HSD11B2, HSD17B1-AS1, HSD17B11, HSD17B12, HSD17B14, HSD17B2, HSD17B3, HSD17B6, HSD17B7, HSD17B7P2, HSD17B8, HSD3B7, HSD52, HSDL1, HSDL2, HSF2, HSF2BP,
HSP90AA1, HSP90AB1, HSP90B1, HSPA12A, HSPA13, HSPA14, HSPA1A, HSPA1B, HSPA1L, HSPA4, HSPA4L, HSPA5, HSPA5-DT, HSPA6, HSPA8, HSPA9, HSPB1, HSPB3, HSPB6, HSPB8, HSPB9, HSPBAP1, HSPBP1, HSPD1, HSPE1,
HSPE1-MOB4, HSPH1, HTATIP2, HTATSF1, HTD2, HTR1D, HTR5A, HTRA1, HTRA2, HTRA3, HTRA4, HTT, HTT-AS, HUS1, HUWE1, HYAL1, HYAL2, HYAL3, HYCC1, HYCC2, HYI, HYKK, HYLS1, HYMAI, HYOU1,
HYPK, IAH1, IARS1, IARS2, IBA57, IBA57-DT, IBTK, ICA1, ICA1L, ICAM1, ICAM4-AS1, ICAM5, ICE1, ICE2, ICMT, ICMT-DT, ID1, ID2, ID2-AS1, ID3, ID4, IDE, IDH1, IDH1-AS1, IDH3A,
IDH3B, IDH3G, IDI1, IDI2-AS1, IDO1, IDS, IDUA, IER2, IER3, IER3IP1, IER5, IER5L, IFFO1, IFFO2, IFI16, IFI27L1, IFI27L2, IFI30, IFI35, IFI44L, IFI6, IFIT1, IFIT2, IFIT3, IFITM10,
IFITM2, IFITM3, IFNAR1, IFNGR1, IFNGR2, IFRD1, IFRD2, IFT122, IFT140, IFT172, IFT20, IFT25, IFT27, IFT38, IFT43, IFT46, IFT52, IFT54, IFT56, IFT57, IFT74, IFT74-AS1, IFT81, IFT88, IFTAP,
IGDCC4, IGF1R, IGF2BP1, IGF2BP2, IGF2BP2-AS1, IGF2BP3, IGF2R, IGFBP1, IGFBP2, IGFBP3, IGFBP6, IGFL2-AS1, IGFL3, IGFL4, IGFLR1, IGHMBP2, IGHV6-1, IGLV1-51, IGLV3-22, IGLV3-32, IGLV6-57, IGLV7-43, IGLV7-46, IGSF10, IGSF21,
IGSF23, IGSF3, IGSF8, IGSF9, IK, IKBIP, IKBKB, IKBKB-DT, IKBKE, IKBKG, IKZF2, IKZF3, IKZF4, IKZF5, IL10RB, IL11, IL11RA, IL12A, IL12RB2, IL13, IL13RA1, IL13RA2, IL15, IL15RA, IL17B,
IL17RA, IL17RB, IL17RC, IL18R1, IL19, IL1A, IL1B, IL1R1, IL1RAP, IL1RN, IL20RB, IL21R, IL22RA1, IL23A, IL24, IL31RA, IL32, IL33R, IL34, IL36A, IL40, IL4I1, IL4R, IL5, IL5RA,
IL6, IL6R, IL6ST, IL6ST-DT, IL7, IL7R, IL9RP5, ILDR2, ILF2, ILF3, ILF3-DT, ILK, ILKAP, ILRUN, ILRUN-AS1, IMMP1L, IMMP2L, IMMT, IMP3, IMPA1, IMPA2, IMPDH2, INAFM1, INAVA, INCA1,
INF2, ING1, ING2, ING2-DT, ING3, ING4, ING5, INHA, INHBA, INHBE, INIP, INKA1, INKA2, INMT, INMT-MINDY4, INO80, INO80B, INO80B-WBP1, INO80C, INO80E, INPP1, INPP4A, INPP4B, INPP5A, INPP5B,
INPP5D, INPP5E, INPP5F, INPP5J, INPP5K, INPPL1, INSIG1, INSIG1-DT, INSIG2, INSL4, INSR, INSYN1, INSYN2B, INTS1, INTS10, INTS11, INTS12, INTS14, INTS15, INTS2, INTS3, INTS4, INTS5, INTS6, INTS6-AS1,
INTS7, INTS8, INTS9, INTU, INVS, IP6K1, IP6K2, IPO11, IPO13, IPO4, IPO5, IPO7, IPO8, IPPK, IQANK1, IQCB1, IQCC, IQCH, IQCH-AS1, IQCK, IQCN, IQGAP1, IQGAP2, IQGAP2-AS1, IQGAP3,
IQSEC1, IQSEC3, IRAG1-AS1, IRAG2, IRAK1, IRAK2, IRAK4, IREB2, IRF2, IRF2-DT, IRF2BP1, IRF2BP2, IRF2BPL, IRF3, IRF6, IRGQ, IRS1, IRS2, IRX3, IRX4, ISCA1, ISCA2, ISCU, ISG15, ISG20,
ISG20L2, ISL1, ISL1-DT, ISLR2, ISM1, ISOC1, ISOC2, IST1, ISY1, ISY1-RAB43, ITCH, ITFG1, ITFG2, ITFG2-AS1, ITGA1, ITGA11, ITGA2B, ITGA3, ITGA4, ITGA5, ITGA6, ITGA7, ITGA9, ITGA9-AS1, ITGAE,
ITGAL, ITGAV, ITGAX, ITGB1, ITGB1-DT, ITGB1BP1, ITGB3BP, ITGB4, ITGB5, ITGB6, ITGB8, ITGBL1, ITIH1, ITIH4, ITIH5, ITK, ITM2C, ITPA, ITPK1, ITPKA, ITPKB, ITPKC, ITPR1, ITPR1-DT, ITPR2,
ITPRID2, ITPRIP, ITPRIPL2, ITSN1, IVD, IVL, IWS1, IZUMO1, IZUMO1R, IZUMO2, IZUMO4, JADE1, JAG1, JAGN1, JAK1, JAK2, JAKMIP1, JAKMIP1-DT, JAKMIP2, JAKMIP2-AS1, JAM2, JAM3, JAML, JARID2, JARID2-AS1,
JAZF1, JCAD, JCHAIN, JKAMP, JMJD1C, JMJD4, JMJD6, JMJD7, JMJD7-PLA2G4B, JMJD8, JMY, JOSD1, JOSD2, JPH2, JPT1, JPT2, JPX, JRK, JRKL, JSRP1, JTBP1, JUNB, JUND, JUP, KALRN,
KANK1-AS1, KANK2, KANK3, KANK4, KANSL1, KANSL1-AS1, KANSL1L, KANSL2, KANSL3, KANTR, KARS1, KASH5, KAT14, KAT2A, KAT2B, KAT5, KAT6A, KAT6B, KAT7, KAT8, KATNA1, KATNAL1, KATNAL2, KATNB1, KATNBL1,
KATNBL1P5, KATNIP, KAZALD1, KAZALD1-DT, KAZN, KAZN-AS1, KBTBD11-OT1, KBTBD2, KBTBD3, KBTBD4, KBTBD6, KBTBD6-DT, KBTBD7, KBTBD8, KC877392.1, KCNAB1, KCNAB2, KCNB1, KCNC3, KCND1, KCND3-AS1, KCNE4, KCNG1, KCNH1, KCNH2,
KCNH4, KCNH5, KCNH7, KCNIP2, KCNIP2-AS1, KCNIP3, KCNIP4, KCNJ15, KCNJ2, KCNJ2-AS1, KCNJ8, KCNK1, KCNK2, KCNK3, KCNN2, KCNN3, KCNN4, KCNQ1, KCNQ1OT1, KCNQ2, KCNS3, KCNV1, KCP, KCTD10, KCTD11,
KCTD13, KCTD14, KCTD16, KCTD17, KCTD18, KCTD2, KCTD20, KCTD21, KCTD3, KCTD5, KCTD6, KCTD7, KDELR1, KDELR2, KDELR3, KDF1, KDM1A, KDM1B, KDM2A, KDM2B, KDM3A, KDM3B, KDM4A, KDM4B, KDM4C,
KDM5A, KDM5B, KDM5C, KDM6A, KDM6B, KDM8, KDSR, KDSR-DT, KEAP1, KERA, KHDC1, KHDC1-AS1, KHDC4, KHDRBS1, KHDRBS2, KHDRBS3, KHK, KHNYN, KHSRP, KIAA0040, KIAA0232, KIAA0319, KIAA0319L, KIAA0408, KIAA0513,
KIAA0586, KIAA0753, KIAA0825, KIAA0930, KIAA1143, KIAA1217, KIAA1328, KIAA1586, KIAA1671, KIAA1671-AS1, KIAA1755, KIAA1958, KIAA2012, KIAA2013, KICS2, KIDINS220, KIF11, KIF12, KIF13A, KIF14, KIF15, KIF16B, KIF17, KIF18A, KIF18B,
KIF1B, KIF1C, KIF20A, KIF20B, KIF21A, KIF22, KIF23, KIF23-AS1, KIF26B, KIF27, KIF2A, KIF2C, KIF3B, KIF3C, KIF5A, KIF5C, KIF6, KIF7, KIF9, KIFAP3, KIFC1, KIFC2, KIFC3, KIRREL1, KIRREL3,
KIZ, KLB, KLC1, KLC2, KLC4, KLF10, KLF11, KLF13, KLF15, KLF16, KLF17P2, KLF2, KLF2-DT, KLF3, KLF4, KLF5, KLF6, KLF7, KLF9, KLHDC10, KLHDC3, KLHDC4, KLHDC7A, KLHDC8A, KLHDC8B,
KLHL11, KLHL12, KLHL17, KLHL18, KLHL20, KLHL21, KLHL22, KLHL24, KLHL25, KLHL25P1, KLHL26, KLHL27, KLHL28, KLHL29, KLHL33, KLHL4, KLHL41, KLHL5, KLHL6-AS1, KLHL7, KLHL8, KLHL9, KLK2, KLK6, KLKP1,
KLLN, KLRC2, KLRD1, KLRF2, KMT2A, KMT2B, KMT2C, KMT2D, KMT2E, KMT5A, KMT5B, KMT5C, KNL1, KNOP1, KNSTRN, KNTC1, KPNA1, KPNA2, KPNA2P1, KPNA4, KPNA5, KPNA6, KPNA7, KPNB1, KPNB1-DT,
KPTN, KRABD2, KRABD3, KRABD4, KRABD5, KRAS, KRCC1, KRI1, KRIT1, KRR1, KRT13, KRT14, KRT15, KRT16, KRT17, KRT18, KRT18P53, KRT18P65, KRT222, KRT223P, KRT34, KRT5, KRT6B, KRT7, KRT7-AS,
KRT75, KRT78, KRT8, KRT80, KRT8P5, KRTAP1-5, KRTAP10-4, KRTAP2-3, KRTAP2-4, KRTAP21-3, KRTAP3-1, KRTAP4-11, KRTAP4-2, KRTAP4-6, KRTAP4-7, KRTAP4-8, KRTAP4-9, KRTAP5-14P, KRTAP5-7, KRTAP5-AS1, KRTCAP2, KRTCAP3, KSR1, KTI12, KTN1,
KU-MEL-3, KXD1, KY, KYAT1, KYAT3, KYNU, L1CAM, L2HGDH, L34079.3, L3MBTL1, L3MBTL2, L3MBTL3, L3MBTL4-AS1, LACC1, LACTB, LACTB2-AS1, LAD1, LAG3, LAMA1, LAMA2, LAMA3, LAMA4, LAMA5, LAMB1, LAMB2,
LAMB3, LAMB4, LAMC1, LAMC2, LAMP1, LAMP2, LAMTOR1, LAMTOR2, LAMTOR3, LAMTOR4, LAMTOR5, LAMTOR5-AS1, LANCL1, LANCL2, LAP3, LAPTM4A, LAPTM4B, LARGE1, LARP1, LARP1B, LARP4, LARP4B, LARP6, LARP7, LARS1,
LARS2, LAS1L, LASP1, LAT, LAT2, LATS1, LATS2, LAYN, LBH, LBHD1, LBR, LBX2, LBX2-AS1, LCA5, LCA5L, LCDR, LCE2A, LCEP1, LCIIAR, LCK, LCLAT1, LCMT1, LCMT1-AS1, LCN15, LCN2,
LCN8, LCOR, LCP1, LCT-AS1, LCTL, LDAF1, LDAH, LDB1, LDB2, LDB3, LDC1P, LDHA, LDHB, LDHBP1, LDHD, LDLR, LDLRAD4, LDLRAP1, LEAP2, LEF1, LEF1-AS1, LEKR1, LEMD1, LEMD1-AS1, LEMD2,
LEMD3, LENG1, LENG8, LENG8-AS1, LEO1, LEPR, LEPROT, LEPROTL1, LETM1, LETM2, LETMD1, LFNG, LGALS1, LGALS12, LGALS3, LGALS3BP, LGALS8, LGALS8-AS1, LGALS9, LGALSL, LGI4, LGMN, LGR4, LGR5, LHB,
LHCGR, LHFPL2, LHFPL5, LHPP, LHX3, LHX4, LHX6, LHX9, LIAS, LIAT1, LIF, LIFR, LIFR-AS1, LIG1, LIG3, LIG4, LIMA1, LIMCH1, LIMD1, LIMK1, LIMK2, LIMS1, LIMS1-AS1, LIMS2, LIN37,
LIN52, LIN54, LIN7A, LIN7B, LIN7C, LIN9, LINC-PINT, LINC00028, LINC00112, LINC00114, LINC00161, LINC00174, LINC00184, LINC00189, LINC00210, LINC00216, LINC00240, LINC00261, LINC00293, LINC00303, LINC00310, LINC00339, LINC00347, LINC00365, LINC00426,
LINC00460, LINC00467, LINC00471, LINC00472, LINC00473, LINC00479, LINC00484, LINC00494, LINC00504, LINC00513, LINC00520, LINC00547, LINC00561, LINC00574, LINC00578, LINC00592, LINC00601, LINC00607, LINC00612, LINC00616, LINC00629, LINC00639, LINC00642, LINC00648, LINC00652,
LINC00662, LINC00665, LINC00667, LINC00670, LINC00680, LINC00687, LINC00690, LINC00703, LINC00706, LINC00707, LINC00853, LINC00857, LINC00863, LINC00869, LINC00881, LINC00886, LINC00896, LINC00901, LINC00910, LINC00917, LINC00921, LINC00922, LINC00924, LINC00933, LINC00940,
LINC00941, LINC00957, LINC00964, LINC00968, LINC00972, LINC00973, LINC00993, LINC01010, LINC01011, LINC01013, LINC01014, LINC01016, LINC01089, LINC01098, LINC01101, LINC01108, LINC01111, LINC01115, LINC01116, LINC01124, LINC01126, LINC01128, LINC01132, LINC01133, LINC01140,
LINC01144, LINC01145, LINC01149, LINC01152, LINC01159, LINC01179, LINC01194, LINC01198, LINC01204, LINC01227, LINC01229, LINC01234, LINC01235, LINC01260, LINC01270, LINC01271, LINC01273, LINC01275, LINC01276, LINC01291, LINC01293, LINC01303, LINC01315, LINC01322, LINC01345,
LINC01347, LINC01348, LINC01350, LINC01354, LINC01359, LINC01363, LINC01366, LINC01391, LINC01392, LINC01393, LINC01399, LINC01409, LINC01411, LINC01426, LINC01429, LINC01431, LINC01435, LINC01436, LINC01443, LINC01444, LINC01470, LINC01483, LINC01484, LINC01485, LINC01502,
LINC01508, LINC01513, LINC01516, LINC01526, LINC01531, LINC01537, LINC01547, LINC01550, LINC01551, LINC01555, LINC01559, LINC01562, LINC01563, LINC01565, LINC01569, LINC01572, LINC01585, LINC01589, LINC01600, LINC01603, LINC01605, LINC01607, LINC01614, LINC01619, LINC01623,
LINC01625, LINC01629, LINC01635, LINC01637, LINC01638, LINC01640, LINC01648, LINC01686, LINC01690, LINC01703, LINC01730, LINC01739, LINC01758, LINC01762, LINC01767, LINC01775, LINC01776, LINC01778, LINC01779, LINC01781, LINC01787, LINC01790, LINC01797, LINC01802, LINC01812,
LINC01823, LINC01829, LINC01843, LINC01844, LINC01849, LINC01864, LINC01870, LINC01874, LINC01884, LINC01886, LINC01888, LINC01895, LINC01909, LINC01910, LINC01914, LINC01915, LINC01925, LINC01929, LINC01931, LINC01943, LINC01944, LINC01960, LINC01962, LINC01968, LINC01970,
LINC01972, LINC01990, LINC01999, LINC02003, LINC02008, LINC02009, LINC02014, LINC02015, LINC02018, LINC02026, LINC02028, LINC02029, LINC02040, LINC02055, LINC02056, LINC02090, LINC02093, LINC02098, LINC02103, LINC02104, LINC02112, LINC02115, LINC02126, LINC02131, LINC02135,
LINC02142, LINC02154, LINC02159, LINC02166, LINC02171, LINC02172, LINC02174, LINC02192, LINC02201, LINC02202, LINC02209, LINC02210, LINC02223, LINC02236, LINC02242, LINC02243, LINC02257, LINC02261, LINC02263, LINC02265, LINC02272, LINC02274, LINC02276, LINC02282, LINC02284,
LINC02288, LINC02321, LINC02328, LINC02331, LINC02338, LINC02343, LINC02352, LINC02356, LINC02361, LINC02363, LINC02366, LINC02371, LINC02377, LINC02380, LINC02392, LINC02393, LINC02395, LINC02410, LINC02412, LINC02426, LINC02449, LINC02453, LINC02458, LINC02498, LINC02499,
LINC02511, LINC02518, LINC02525, LINC02532, LINC02535, LINC02541, LINC02542, LINC02547, LINC02569, LINC02571, LINC02577, LINC02579, LINC02593, LINC02608, LINC02613, LINC02614, LINC02615, LINC02620, LINC02631, LINC02633, LINC02641, LINC02643, LINC02688, LINC02693, LINC02709,
LINC02722, LINC02724, LINC02733, LINC02739, LINC02742, LINC02749, LINC02751, LINC02761, LINC02774, LINC02777, LINC02798, LINC02815, LINC02817, LINC02831, LINC02843, LINC02845, LINC02846, LINC02851, LINC02863, LINC02870, LINC02872, LINC02873, LINC02882, LINC02889, LINC02897,
LINC02901, LINC02902, LINC02906, LINC02909, LINC02941, LINC02950, LINC02951, LINC02958, LINC02980, LINC02983, LINC02984, LINC02985, LINC02987, LINC03002, LINC03009, LINC03011, LINC03014, LINC03015, LINC03017, LINC03033, LINC03052, LINC03064, LINC03070, LINC03099, LINC03100,
LINC03126, LINC03140, LINC03143, LINC03146, LINC03223, LINC03235, LINGO1, LINGO1-AS1, LINS1, LIPA, LIPC-AS1, LIPH, LIPT1, LIPT2, LITAFD, LITATS1, LIX1L-AS1, LLGL2, LLPH, LLPH-DT, LMAN1, LMAN1L, LMAN2L, LMBR1, LMBR1L,
LMBRD1, LMBRD2, LMCD1, LMF1-AS1, LMF2, LMLN, LMNA, LMNB1, LMNB1-DT, LMNTD1, LMNTD2, LMO2, LMO4, LMO7, LMOD1, LMTK1, LMTK2, LMTK3, LNC-LBCS, LNCATV, LNCOC1, LNCOG, LNP1, LNPEP, LNPK,
LNX1, LNX2, LOC100128052, LOC100128059, LOC100128079, LOC100128362, LOC100128993, LOC100129456, LOC100130612, LOC100130731, LOC100130801, LOC100131041, LOC100131496, LOC100133102, LOC100271832, LOC100287808, LOC100288416, LOC100289230, LOC100419046, LOC100419293, LOC100419318, LOC100419700, LOC100420116, LOC100420247, LOC100420323,
LOC100420347, LOC100420385, LOC100420647, LOC100420864, LOC100420879, LOC100421116, LOC100421259, LOC100421347, LOC100422300, LOC100505782, LOC100505942, LOC100505985, LOC100506235, LOC100506405, LOC100506474, LOC100506929, LOC100507053, LOC100507250, LOC100533706, LOC100652758, LOC100996660, LOC101926907, LOC101927018, LOC101927253, LOC101927259,
LOC101927269, LOC101927410, LOC101927413, LOC101927557, LOC101927572, LOC101927588, LOC101927608, LOC101927609, LOC101927661, LOC101927687, LOC101927702, LOC101927769, LOC101927993, LOC101928008, LOC101928053, LOC101928093, LOC101928107, LOC101928188, LOC101928295, LOC101928417, LOC101928446, LOC101928516, LOC101928782, LOC101928796, LOC101928893,
LOC101928894, LOC101928924, LOC101928965, LOC101928994, LOC101929106, LOC101929268, LOC101929269, LOC101929270, LOC101929372, LOC101929408, LOC101929470, LOC101929494, LOC101929566, LOC101929609, LOC101929698, LOC102546299, LOC102606466, LOC102723324, LOC102723690, LOC102723701, LOC102723834, LOC102724023, LOC102724551, LOC102724624, LOC105274304,
LOC105369147, LOC105369167, LOC105369187, LOC105369558, LOC105369728, LOC105369908, LOC105369911, LOC105370024, LOC105370047, LOC105370103, LOC105370185, LOC105370532, LOC105370764, LOC105370777, LOC105370781, LOC105370792, LOC105370921, LOC105371062, LOC105371129, LOC105371240, LOC105371430, LOC105371508, LOC105371574, LOC105371773, LOC105371956,
LOC105372126, LOC105372143, LOC105372146, LOC105372165, LOC105372295, LOC105372424, LOC105372430, LOC105372480, LOC105372710, LOC105372725, LOC105372988, LOC105373390, LOC105373418, LOC105373496, LOC105373953, LOC105374042, LOC105374171, LOC105374645, LOC105374655, LOC105374780, LOC105374971, LOC105374974, LOC105375635, LOC105375743, LOC105375747,
LOC105375781, LOC105375875, LOC105375924, LOC105376713, LOC105376805, LOC105377043, LOC105377858, LOC105378066, LOC105378305, LOC105378482, LOC105378933, LOC105379109, LOC105379311, LOC107984195, LOC107984643, LOC107984948, LOC107985532, LOC107986277, LOC107986951, LOC112268136, LOC115308161, LOC122526780, LOC124900175, LOC124900179, LOC124900192,
LOC124900193, LOC124900212, LOC124900217, LOC124900229, LOC124900236, LOC124900256, LOC124900267, LOC124900268, LOC124900270, LOC124900275, LOC124900285, LOC124900291, LOC124900322, LOC124900361, LOC124900371, LOC124900372, LOC124900399, LOC124900409, LOC124900414, LOC124900430, LOC124900439, LOC124900460, LOC124900473, LOC124900476, LOC124900533,
LOC124900542, LOC124900554, LOC124900560, LOC124900562, LOC124900632, LOC124900637, LOC124900886, LOC124901355, LOC124901405, LOC124901409, LOC124901582, LOC124901619, LOC124901861, LOC124901990, LOC124902013, LOC124902062, LOC124902108, LOC124902178, LOC124902280, LOC124902333, LOC124902337, LOC124902453, LOC124902629, LOC124902769, LOC124902847,
LOC124902923, LOC124903031, LOC124903037, LOC124903074, LOC124903372, LOC124903418, LOC124903420, LOC124903422, LOC124903523, LOC124903567, LOC124903587, LOC124903629, LOC124903667, LOC124903852, LOC124903931, LOC124903956, LOC124904048, LOC124904072, LOC124904137, LOC124904152, LOC124904154, LOC124904242, LOC124904542, LOC124904546, LOC124904642,
LOC124904686, LOC124904695, LOC124904795, LOC124904890, LOC124904917, LOC124905013, LOC124905040, LOC124905119, LOC124905134, LOC124905176, LOC124906013, LOC124906140, LOC124906145, LOC124906194, LOC124906195, LOC124906209, LOC124906346, LOC124906348, LOC124906712, LOC124906892, LOC124907725, LOC124907880, LOC124908064, LOC124909383, LOC124909425,
LOC127814295, LOC158434, LOC284788, LOC388282, LOC389602, LOC390332, LOC613206, LOC642474, LOC646012, LOC646804, LOC730098, LOC730338, LOC730668, LOC93429, LOH12CR2, LOLI1, LONP1, LONP2, LONRF1, LONRF3, LOX, LOXL1, LOXL1-AS1, LOXL2, LOXL2-AS1,
LOXL3, LPAR2, LPAR3, LPAR6, LPCAT1, LPCAT2, LPCAT3, LPIN1, LPIN2, LPIN3, LPP, LPXN, LRATD1, LRATD2, LRBA, LRCH1, LRCH3, LRCH4, LRCOL1, LRFN3, LRFN4, LRIF1, LRIG1, LRIG2, LRIG2-DT,
LRIG3, LRIG3-DT, LRMDA, LRP1, LRP1-AS, LRP10, LRP11, LRP11-AS1, LRP12, LRP2BP, LRP3, LRP4-AS1, LRP5L, LRP6, LRP8, LRPPRC, LRR1, LRRC1, LRRC14, LRRC15, LRRC2, LRRC2-AS1, LRRC20, LRRC23, LRRC27,
LRRC28, LRRC3, LRRC3-DT, LRRC32, LRRC37A3, LRRC37A5P, LRRC4, LRRC40, LRRC41, LRRC42, LRRC43, LRRC45, LRRC46, LRRC47, LRRC49, LRRC51, LRRC52-AS1, LRRC57, LRRC58, LRRC59, LRRC61, LRRC63, LRRC7, LRRC71, LRRC74B,
LRRC75B, LRRC77P, LRRC8A, LRRC8B, LRRC8C, LRRC8C-DT, LRRC8D, LRRC8E, LRRCC1, LRRD1, LRRFIP1, LRRFIP2, LRRIQ1, LRRK1, LRRK2, LRRN4, LRRN4CL, LRRTM2, LRRTM3, LRRTM4-AS1, LRSAM1, LRTM1, LRWD1, LSAMP, LSG1,
LSM1, LSM10, LSM11, LSM12, LSM14A, LSM14B, LSM2, LSM4, LSM5, LSM6, LSM7, LSMEM1, LSP1, LSS, LTA4H, LTAP1, LTB4R2, LTBP1, LTBP3, LTBP4, LTN1, LTO1, LTV1, LUARIS, LUC7L,
LUC7L2, LUC7L3, LUCAT1, LUM, LURAP1, LURAP1L-AS1, LUZP1, LUZP4P1, LY6G5B, LY6K, LY6S-AS1, LY96, LYAR, LYNX1, LYPD1, LYPD3, LYPD5, LYPD6, LYPLA1, LYPLA2, LYPLAL1, LYPLAL1-DT, LYRM1, LYRM2, LYRM4,
LYRM7, LYSET, LYSMD1, LYSMD3, LYSMD4, LYST, LYVE1, LYZ, LZIC, LZTFL1, LZTR1, LZTS2, LZTS3, M1AP, MAB21L3, MAB21L4, MACC1, MACC1-AS1, MACF1, MACIR, MACO1, MACROD1, MACROD2-IT1, MACROH2A1, MACROH2A2,
MAD1L1, MAD2L1, MAD2L1BP, MAD2L2, MADCAM1, MADD, MAEA, MAEL, MAF1, MAFA, MAFB, MAFF, MAFG, MAFK, MAFTRR, MAGEA4, MAGEB2, MAGED1, MAGEF1, MAGI1, MAGI2, MAGI2-AS3, MAGI3, MAGIX, MAGOH,
MAGOH-DT, MAGOHB, MAGT1, MAIP1, MAK, MAK16, MAL2, MALAT1, MALL, MALRD1, MALSU1, MALT1, MAMDC4, MAML1, MAML2, MAML3, MAMLD1, MAMSTR, MAN1A1, MAN1B1, MAN1B1-DT, MAN2A1, MAN2A2, MAN2B1, MAN2B2,
MAN2C1, MANBA, MANBAL, MANCR, MANEA, MANEA-DT, MANEAL, MANF, MANSC1, MAOA, MAOB, MAP1A, MAP1B, MAP1LC3A, MAP1LC3B, MAP1LC3B2, MAP1S, MAP2, MAP2K1, MAP2K2, MAP2K3, MAP2K4, MAP2K4P1, MAP2K5, MAP2K6,
MAP2K7, MAP3K10, MAP3K11, MAP3K12, MAP3K13, MAP3K14, MAP3K2, MAP3K2-DT, MAP3K20, MAP3K3, MAP3K4, MAP3K5, MAP3K5-AS1, MAP3K6, MAP3K7, MAP3K7CL, MAP3K8, MAP3K9, MAP4, MAP4K1, MAP4K2, MAP4K3, MAP4K3-DT, MAP4K4, MAP4K5,
MAP7D1, MAP7D2, MAP7D3, MAPK10, MAPK10-AS1, MAPK12, MAPK13, MAPK14, MAPK15, MAPK1IP1L, MAPK3, MAPK6, MAPK6-DT, MAPK7, MAPK8, MAPK8IP1, MAPK8IP3, MAPK9, MAPKAP1, MAPKAPK2, MAPKAPK3, MAPKAPK5, MAPKAPK5-AS1, MAPKBP1, MAPRE1,
MAPRE2, MAPT, MARCHF10, MARCHF2, MARCHF3, MARCHF4, MARCHF5, MARCHF7, MARCHF8, MARCKS, MARF1, MARK1, MARK2, MARK3, MARK4, MARS1, MARS2, MARVELD1, MARVELD3, MAS1L, MASP1, MAST1, MAST2, MAST4, MASTL,
MAT2A, MAT2B, MATCAP1, MATCAP2, MATK, MATN1-AS1, MATN2, MATN3, MATR3, MAU2, MAVS, MAX, MAZ, MBD1, MBD2, MBD3, MBD5, MBD6, MBIP, MBL1P, MBL2, MBLAC1, MBLAC2, MBNL1, MBNL1-AS1,
MBNL2, MBOAT1, MBOAT2, MBOAT7, MBP, MBTPS1, MBTPS2, MC3R, MC4R, MCAM, MCAT, MCC, MCCC1, MCCC2, MCEE, MCF2L, MCF2L2, MCFD2, MCL1, MCM10, MCM2, MCM3, MCM3AP, MCM3AP-AS1, MCM4,
MCM7, MCM8, MCM8-AS1, MCM9, MCMBP, MCMDC2, MCOLN1, MCOLN2, MCOLN3, MCPH1, MCPH1-DT, MCRIP1, MCRIP2, MCTP1, MCTP2, MCTS1, MCTS2, MCU, MCUB, MDC1, MDFI, MDFIC, MDGA1, MDH1, MDH1B,
MDH2, MDK, MDM2, MDM4, MDN1, MDP1, MDS2, ME1, ME2, MEA1, MEAF6, MEAK7, MECP2, MECR, MED1, MED11, MED12, MED12L, MED13, MED13L, MED14, MED15, MED16, MED17, MED18,
MED19, MED20, MED21, MED22, MED23, MED24, MED25, MED26, MED27, MED28, MED28-DT, MED29, MED31, MED4, MED6, MED7, MED9, MEDAG, MEF2A, MEF2C, MEF2C-AS1, MEF2D, MEFV, MEGF6, MEGF8,
MEGF9, MEI1, MEIS1, MEIS2, MELTF, MEMO1, MEMO1P4, MEN1, MEOX1, MEPCE, MESD, MEST, MET, METAP1, METAP2, Metazoa_SRP, METRN, METRNL, METTL1, METTL13, METTL14, METTL14-DT, METTL15, METTL16, METTL17,
METTL18, METTL21A, METTL22, METTL23, METTL25, METTL25B, METTL26, METTL2A, METTL2B, METTL3, METTL4, METTL5, METTL6, METTL8, METTL9, MEX3B, MEX3C, MEX3D, MFAP2, MFAP3, MFAP4, MFAP5, MFF, MFF-DT, MFGE8,
MFHAS1, MFN1, MFN2, MFNG, MFSD1, MFSD11, MFSD12, MFSD2B, MFSD6, MGA, MGAT2, MGAT4B, MGAT5, MGAT5B, MGC16275, MGC27382, MGLL, MGME1, MGP, MGRN1, MGST1, MGST2, MGST3, MHENCR, MIA,
MIA2, MIA3, MIAT, MIATNB, MIB1, MIB2, MICA, MICAL1, MICAL2, MICAL3, MICALL1, MICALL2, MICB, MICOS10, MICOS10-DT, MICOS13, MICU1, MICU2, MID1, MID1IP1, MIDEAS, MIDN, MIEF1, MIEF2, MIEN1,
MIER1, MIF4GD, MIF4GD-DT, MIGA1, MIGA2, MIIP, MILIP, MILR1, MIMS1, MIMS2, MINAR1, MINAR2, MINCR, MINDY1, MINDY2, MINDY2-DT, MINK1, MINPP1, MIOS, MIOX, MIPEP, MIPEPP3, MIPOL1, MIR100HG, MIR1207,
MIR1208, MIR1226, MIR1243, MIR1245B, MIR1249, MIR1267, MIR1269B, MIR1276, MIR128-1, MIR1284, MIR1288, MIR1293, MIR1302-3, MIR130AHG, MIR132, MIR142HG, MIR148B, MIR153-1, MIR1538, MIR154, MIR155HG, MIR191, MIR1915, MIR1915HG, MIR193A,
MIR193BHG, MIR194-2HG, MIR196A2, MIR199A1, MIR199A2, MIR204, MIR210, MIR210HG, MIR211, MIR2117HG, MIR219A1, MIR22HG, MIR23A, MIR2681, MIR27A, MIR298, MIR300, MIR301B, MIR3065, MIR30A, MIR3122, MIR3124, MIR3153, MIR3154, MIR3155A,
MIR3160-2, MIR3163, MIR3165, MIR3178, MIR3180-4, MIR3180-5, MIR3181, MIR3187, MIR3188, MIR3189, MIR3190, MIR3193, MIR3199-1, MIR3199-2, MIR320A, MIR324, MIR325HG, MIR338, MIR33A, MIR342, MIR34AHG, MIR361, MIR3611, MIR3613, MIR3619,
MIR3622B, MIR3646, MIR3649, MIR3661, MIR3668, MIR3678, MIR3681HG, MIR3684, MIR375, MIR377, MIR378D2HG, MIR3912, MIR3913-1, MIR3914-1, MIR3921, MIR3926-2, MIR3928, MIR3929, MIR3934, MIR3935, MIR3936HG, MIR3973, MIR3975, MIR3978, MIR4276,
MIR4289, MIR4293, MIR4295, MIR4328, MIR4425, MIR4434, MIR4435-1, MIR4435-2, MIR4435-2HG, MIR4437, MIR4439, MIR4440, MIR4449, MIR4453HG, MIR4456, MIR4458HG, MIR4470, MIR4479, MIR4480, MIR4483, MIR4492, MIR4495, MIR449C, MIR4500HG, MIR4503,
MIR4510, MIR4512, MIR4515, MIR4519, MIR4521, MIR4522, MIR4530, MIR4634, MIR4638, MIR4664, MIR4665, MIR4673, MIR4674, MIR4676, MIR4710, MIR4715, MIR4727, MIR4733, MIR4734, MIR4757, MIR4770, MIR4773-1, MIR4783, MIR4799, MIR4999,
MIR502, MIR5087, MIR5091, MIR5093, MIR5188, MIR5197, MIR542, MIR545, MIR548AJ1, MIR548C, MIR548H3, MIR548H5, MIR548M, MIR548U, MIR548X2, MIR548Z, MIR549A, MIR550B1, MIR5588, MIR567, MIR5684, MIR5695, MIR5700, MIR5702, MIR5707,
MIR5708, MIR574, MIR580, MIR583HG, MIR584, MIR587, MIR591, MIR6081, MIR6133, MIR615, MIR618, MIR638, MIR645, MIR647, MIR648, MIR657, MIR6728, MIR6737, MIR6738, MIR6768, MIR6771, MIR6781, MIR6782, MIR6801, MIR6821,
MIR6853, MIR6860, MIR6888, MIR7-3, MIR7-3HG, MIR7155, MIR759, MIR760, MIR762HG, MIR7702, MIR7845, MIR7848, MIR7849, MIR7854, MIR7973-1, MIR7974, MIR7976, MIR9-1HG, MIR9-3HG, MIR933, MIR942, MIR99AHG, MIRLET7A2, MIRLET7I, MIRLET7IHG,
MIS12, MIS18A, MIS18BP1, MISFA, MISO1, MISP3, MITD1, MITF, MIX23, MIXL1, MKKS, MKLN1, MKLN1-AS, MKNK1, MKNK2, MKRN1, MKRN2, MKS1, MLEC, MLF1, MLF1-DT, MLF2, MLH1, MLH3, MLKL,
MLLT1, MLLT10, MLLT6, MLPH, MLST8, MLX, MLXIP, MMAB, MMACHC, MMADHC, MMD, MME, MMGT1, MMP1, MMP10, MMP11, MMP12, MMP13, MMP15, MMP16, MMP19, MMP20, MMP24OS, MMP25, MMP26,
MMP3, MMP7, MMP8, MMRN1, MMS19, MMUT, MNAT1, MND1, MNMIP1, MNS1, MNT, MOAP1, MOB1A, MOB1B, MOB3A, MOB3C, MOB4, MOCOS, MOCS2, MOCS2-DT, MOCS3, MOGAT3, MOGS, MOK, MON1A,
MON1B, MON2, MORC2, MORC3, MORC4, MORF4L1, MORF4L2, MORN1, MORN2, MORN4, MOSPD2, MOSPD3, MOV10, MOV10L1, MPC1, MPC2, MPDU1, MPDU1-AS1, MPDZ, MPG, MPHOSPH10, MPHOSPH6, MPHOSPH8, MPHOSPH9, MPI,
MPLKIP, MPND, MPP1, MPP3, MPP4, MPP7, MPPE1, MPRIP, MPST, MPV17, MPV17L2, MPZ, MPZL2, MPZL3, MREG, MRFAP1, MRFAP1L1, MRGBP, MRGPRD, MRGPRF, MRGPRX4, MRI1, MRLN, MRM1, MRM2,
MRM3, MRNIP, MRNIP-DT, MRO, MROH1, MROH2B, MROH6, MROH8, MRPL1, MRPL10, MRPL11, MRPL12, MRPL13, MRPL16, MRPL17, MRPL18, MRPL19, MRPL2, MRPL20, MRPL20-AS1, MRPL21, MRPL22, MRPL22P1, MRPL24, MRPL27,
MRPL28, MRPL3, MRPL30, MRPL32, MRPL33, MRPL34, MRPL35, MRPL36, MRPL38, MRPL39, MRPL4, MRPL40, MRPL43, MRPL44, MRPL45, MRPL46, MRPL48, MRPL49, MRPL50, MRPL51, MRPL52, MRPL53, MRPL54, MRPL55, MRPL57,
MRPL58, MRPL9, MRPS10, MRPS11, MRPS12, MRPS14, MRPS15, MRPS16, MRPS17, MRPS18A, MRPS18B, MRPS18C, MRPS2, MRPS21, MRPS21P8, MRPS22, MRPS23, MRPS24, MRPS25, MRPS26, MRPS27, MRPS28, MRPS30, MRPS30-DT, MRPS31,
MRPS31P5, MRPS33, MRPS35, MRPS35P2, MRPS6, MRPS7, MRPS9, MRPS9-AS1, MRRF, MRS2, MRTFA, MRTFB, MRTO4, MS4A6E, MSANTD2, MSANTD2-AS1, MSANTD3, MSANTD4, MSC, MSC-AS1, MSH2, MSH3, MSH5, MSH5-SAPCD1, MSH6,
MSI2, MSL2, MSL3, MSLN, MSMO1, MSMP, MSRA, MSRB1, MSRB3, MST1, MST1L, MSTO1, MSX1, MSX2, MT-CO1, MT-RNR1, MT-RNR2, MT-TF, MT-TP, MT-TQ, MT-TV, MT-TW, MT1E, MT1F, MT1X,
MT2A, MTA2, MTAP, MTARC1, MTARC2, MTBP, MTCH1, MTCH2, MTCL1, MTCL3, MTCO1P11, MTCO3P12, MTCP1, MTDH, MTERF1, MTERF2, MTERF3, MTERF4, MTF2, MTFMT, MTFR1, MTFR2, MTG2, MTHFD1, MTHFD1L

Factor: FOSL2 (FOS like 2, AP-1 transcription factor subunit)
